Atherina boyeri: curated Gene Ontology annotations
Source: UniProt-GOA
Evidence codes: ISS sequence or structural similarity

G protein-coupled opsin signaling pathway (biological process, GO:0016056)
- rho (Rhodopsin): involved in, ISS

absorption of visible light (biological process, GO:0016038)
- rho: involved in, ISS

transducin-mediated opsin signaling pathway (biological process, GO:0141190)
- rho: involved in, ISS

membrane (cellular component, GO:0016020)
- rho: located in, ISS

photoreceptor disc membrane (cellular component, GO:0097381)
- rho: located in, ISS

plasma membrane (cellular component, GO:0005886)
- rho: located in, ISS

11-cis retinal binding (molecular function, GO:0005502)
- rho: enables, ISS

G protein-coupled photoreceptor activity (molecular function, GO:0008020)
- rho: enables, ISS
